# Ovarian_Wood03_346genes

Organism: Homo sapiens
Source: GeneSigDB
Tissue: Ovarian
Study organism: Human
Platform: Affymetrix human genome U133 (HG-U133A and HG-133B)
Source paper: PMID 12734205, TableS11

SuppTable 1. Genes with Altered mRNA Abundance in PCOS Theca Cells Maintained Under Basal Conditions Genes with altered mRNA abundance in untreated PCOS compared to untreated normal (NL) theca cells are shown. The PCOS-to-normal ratio (PCOS/NL) and corresponding p-value for each gene is indicated.

Genes (299):
NUDT19, KTI12, DISP1, NOVA1, PROX1, PAICS, IL23A, FGF13, CTH, PABIR2, FUNDC2, OSR1, PTGR3, CD320, MOAP1, PKD1, PGD, CCDC69, SAMHD1, ADORA2B, ACTG2, UBE2E3, TM4SF1, RRS1, RTF1,
PLA2G12A, GREM1, PRC1, EIF2S3, NIPSNAP3B, ACTA2, FUT2, ALDH1A3, CFI, ANXA3, RDH11, TYMS, CR392039.1, NCOR2, NEFH, RIPOR2, HOXB5, SLC7A11, SSU72, NUDCD2, TUSC2, TRPV4, ACTC1, NAXD, MME,
FLNA, GATA6, SUDS3, ACTN1, SCG5, ABAT, AC011357.1, SCD5, MEST, TM6SF1, APOBEC3G, CNPY2, RAPGEF4, APC, MMP16, CHAC1, ADGRL2, WASL, TCEAL7, MAEA, ARL6IP1, ADI1, CEACAM4, SAP18, GPX3,
KAT14, SAT1, GABBR2, FA2H, DPH1, OCIAD1, RFX5, CBR1, PDE6D, LAPTM4B, PAM, COX18, IL1R1, ANP32A, TSPAN8, CHERP, FMO2, CHAMP1, WNT5A, ZNF320, SNAPIN, FGD2, S1PR3, KB-1995A5.13, STAT2,
STN1, TTC39C, HNRNPC, ALKAL2, DERL2, ELP3, TRAF3IP3, DIRAS3, DCBLD2, CCNB1, CNN1, LXN, YPEL1, ZNF436, GRM6, ILF2, RBX1, MATN2, ASNS, TMEM150C, MYO10, SBSPON, SIPA1L2, HDAC1, HSD17B6,
RAI2, DDX6, HTR2C, ECI2, SLC6A14, TPM2, MRPL16, ERH, SUMO2, SERPING1, CDHR2, ETV1, NTRK2, PLSCR1, SAMM50, DSP, SPARCL1, GMPR, TMEFF1, SECTM1, SH3BP5, ABCD4, MYL4, NTHL1, LRRC19,
USP13, NUDT3, AMOT, NIBAN1, NDUFAF4, CHST11, LLGL1, C14orf119, COX17, ALDH3A2, B4GALT5, TWIST1, PHRF1, PCGF3, CSGALNACT1, CCDC80, SSTR1, COL4A3, BAMBI, HOXA6, MYO1C, SMIM8, ZNF573, NDUFV3, ABLIM3,
AC008073.5, EIF2B1, ANGPTL1, YJU2, SEC14L1, CHCHD1, ADAM23, CSTA, USP6NL, MRFAP1L1, AURKA, PSTPIP2, HPSE, UBE2S, CRCP, H2BC12, TRMT10B, TAPBPL, LTBP3, PCNX1, COL15A1, HACD3, PAX4, CYB5A, CHST4,
AKR1C3, PMM2, RAB5C, AS3MT, CKS2, MRPL32, TSHZ1, PLCG2, ITGA10, NASP, ID3, HTR2B, ALDH1B1, EPHA3, MMD, STAMBPL1, PPP4C, ZUP1, DERL1, TRRAP, MAFIP, RPA3, DAPK1, PCSK6, BEX1,
ADORA1, CUX1, PLA2G7, EPHX1, CSRP1, JOSD1, HIP1, RARRES1, ADAMTSL4, H3-3B, SLC1A5, AQP3, SH3BP4, SNRNP35, GRAMD2B, HMG20A, IFT43, DSPP, SCRG1, QDPR, NPM3, RRM2, MGARP, MRPL40, MYLK,
LIMS4, MSI2, DNAAF4, CLU, SIMC1, GMNN, MBD6, SLC9A2, MTF1, ATP11A, PRKCQ, FTO, TMEM80, C1QTNF3, GPR27, VCAM1, ANKRD9, TRIB3, SORBS3, FAM20A, FGF12, SALL2, LMOD1, MDK, JPT1,
FIP1L1, MASP2, TSPAN6, KIF3A, RFC5, POLR2D, LUC7L2, MYC, VAV1, CDH13, GSTA4, PDGFD, TTF2, DNAJC7, POC1B, RP11-392O18.1, MRPS21, GTF2I, GLI3, MGLL, TM7SF2, INHBA, CDH11, NPR3
